# mitochondrial matrix

Organism: Schizosaccharomyces pombe
Source: Gene Ontology annotations
Aspect: cellular component
Evidence codes: EXP inferred from experiment; IBA biological aspect of ancestor; IC inferred by curator; IDA direct assay; IEA electronic annotation; IGI genetic interaction; IMP mutant phenotype; ISO sequence orthology; ISS sequence or structural similarity; NAS non-traceable author statement; TAS traceable author statement

The gel-like material, with considerable fine structure, that lies in the matrix space, or lumen, of a mitochondrion. It contains the enzymes of the tricarboxylic acid cycle and, in some organisms, the enzymes concerned with fatty acid oxidation.

Genes annotated directly (40):
- ach1 (acetyl-CoA hydrolase): is active in, TAS PMID:12606555
- adh4 (alcohol dehydrogenase Adh4): located in, EXP PMID:16999687; IEA
- aim41 (mitochondrial aspartyl/glutamyl-tRNA amidotransferase subunit B-related Aim41): is active in, NAS
- arg11 (N-acetyl-gamma-glutamyl-phosphate reductase/acetylglutamate kinase): is active in, IDA PMID:1313366; IBA | located in, IEA
- coa2 (cytochrome C oxidase assembly factor Coa2): is active in, ISO PMID:21270388
- cox1101 (rsm22-cox11 tandem protein cox1101): is active in, IDA PMID:16835444
- cym1 (metalloendopeptidase): is active in, IBA | located in, ISS; IEA
- dia4 (serine--tRNA (Ser) ligase): located in, EXP PMID:16823372; IEA
- eca39 (branched chain amino acid aminotransferase Eca39): is active in, IGI with UniProtKB:P38891 PMID:9483807
- emi5 (succinate dehydrogenase subunit Emi5): is active in, ISS | located in, ISS; IEA
- etf1 (electron transfer flavoprotein alpha subunit): is active in, ISS | located in, ISS; IEA
- etp1 (monooxygenase-ferredoxin fusion protein): is active in, IDA PMID:11248251 | located in, EXP PMID:11841224; EXP PMID:16823372; IEA
- fmt1 (methionyl-tRNA formyltransferase Fmt1): is active in, IC | located in, ISS; IEA
- fum1 (fumarate hydratase): is active in, IC | located in, ISS; IEA
- gep3 (GTPase-like protein): is active in, NAS
- hem1 (5-aminolevulinate synthase): located in, EXP PMID:16823372; IEA
- iba57 (iron-sulfur cluster biogenesis IBA57-like protein): is active in, IBA | located in, ISS; IEA
- icp55 (peptidase Icp55): is active in, TAS PMID:22495024
- isu1 (Fe-sulfur cluster assembly protein Isu1): is active in, IBA | located in, ISS; IEA
- lat1 (dihydrolipoamide S-acetyltransferase E2 Lat1): is active in, IC | located in, ISS; IEA
- lon1 (Lon protease): is active in, ISO; IBA | located in, IEA
- lys2 (homoaconitate hydratase Lys2): is active in, IMP PMID:16491385
- maa1 (aspartate aminotransferase Maa1): located in, EXP PMID:16823372; IEA
- mcp60 (protein Mcp60): is active in, IDA (existence overlaps cellular response to oxidative stress; existence overlaps single-celled organism vegetative growth phase) PMID:22139357; IBA
- mpa1 (protein Mpa1): is active in, IDA PMID:28334955 | located in, IEA
- mrm1 (ribose methyltransferase): is active in, TAS PMID:24036117
- mss51 (splicing suppressor Mss51): is active in, NAS
- msw1 (tryptophan--tRNA (Trp) ligase Msw1): is active in, IBA | located in, EXP PMID:16823372; ISS; IEA
- mti2 (translation initiation factor IF-2Mt): is active in, IDA PMID:31350787 | located in, IEA
- mti3 (mitochondrial translation initiation factor): is active in, IDA PMID:31350787 | located in, IEA
- oct1 (peptidase Oct1): is active in, ISS; IBA | located in, IEA
- pda1 (pyruvate dehydrogenase e1 component alpha subunit Pda1): is active in, IC; IBA | located in, IEA
- pgs1 (CDP-diacylglycerol--glycerol-3-phosphate 3-phosphatidyltransferase): is active in, IC PMID:9468529
- ppr10 (protein Ppr10): is active in, IDA PMID:28334955 | located in, IEA
- ptc4 (mitochondrial serine/threonine protein phosphatase PP2C catalytic subunit Ptc4): is active in, IDA (existence overlaps cellular response to oxidative stress) PMID:22139357; IDA (existence overlaps single-celled organism vegetative growth phase) PMID:22139357
- sdh8 (protein Sdh8): is active in, ISO | located in, ISS; IEA
- SPOM_SPCC576.06C (tyrosine--tRNA (Tyr) ligase): located in, EXP PMID:16823372; IEA
- tsf1 (translation elongation factor EF-Ts Tsf1): located in, EXP PMID:15695360; IEA
- tuf1 (translation elongation factor EF-Tu Tuf1): located in, EXP PMID:15695360; IEA
- uvi31 (cysteine-rich palmitoylated domain-containing protein): is active in, ISO | located in, ISS; IEA

Genes annotated directly: is active in, IBA (7):
- arg6 (acetylglutamate synthase Arg6)
- fmc1 (F1F0 ATP synthase assembly factor Fmc1)
- fra3 (protein fra3)
- grx5 (monothiol glutaredoxin Grx5)
- mtf1 (RNA polymerase-specificity factor Mtf1)
- pos5 (NADH kinase Pos5)
- put2 (delta-1-pyrroline-5-carboxylate dehydrogenase)

Genes annotated directly: is active in, IC | located in, IEA (13):
pdb1 SPOM_SPAC24C9.09 ism1 pkp1 mef2 msf1 arg3 ilv5 pdx1 dld1 cca2 msm1 SPOM_SPAC4G8.09

Genes annotated directly: is active in, IC (79):
aco1, ala1, alt1, arg4, arg5, cbp6, cbp7, cbp8, cca1, cys11, cys2, dar2, gcv1, gcv2, gcv3, gdh2, glt1, gor2, grs1, gta1, gta2, gta3, hrs1, idp1, ilv1,
ilv3, ips1, leu3, lip2, lip5, lsc2, lys12, lys4, mef1, mrf1, mrm2, mrm202, mrs1, mse1, msk1, mss1, mtf2, mtg1, mtg2, mtq1, oaa1, pgp1, ppr1, ppr2, ppr3,
ppr5, ppr6, ppr7, ppr8, ppt2, pth1, qrs1, rrf1, rrg9, shm2, sif2, sif3, slm3, slm5, SPOM_SPAC1039.07C, SPOM_SPAC10F6.17C, SPOM_SPAC16E8.17C, SPOM_SPAC29E6.06C, SPOM_SPBC24C6.03, ssd1, ssd2, sua5, tac1, tda1, tim50,
tit1, uga1, vrs2, yta12

Genes annotated directly: is active in, ISO (21):
- ndi1 (NADH dehydrogenase)
- tam41 (putative protein Tam41)
- mmf1 (mitochondrial matrix protein, YjgF family protein Mmf1, reactive intermediate imine deaminase A homolog Mmf1)
- azr1 (type 2C protein phosphatase Azr1)
- isd11 (Fe-sulfur cluster assembly protein Isd11)
- nfs1 (cysteine desulfurase Nfs1)
- cmb1 (cytosine-mismatch-binding protein 1)
- rpm1 (3' ssRNA-specific 3'-to-5' exonuclease)
- gep4 (cardiolipin synthase PGP phosphatase domain-containing Gep4)
- atp11 (F1-ATPase chaperone Atp11)
- mdj1 (DNAJ domain-containing protein Mdj1)
- pet127 (RNA metabolism pathway protein Pet127)
- ctt1 (catalase A)
- tim15 (TIM23 translocase complex subunit Tim15)
- trz2 (3'-tRNA-processing endonuclease Trz2)
- irc3 (ATP-dependent DNA helicase Irc3)
- acs1 (acetyl-CoA ligase)
- sdd3 (metallopeptidase)
- mmf2 (Pmf1-like isoleucine synthesis protein mmf2)
- nfu1 (NifU-like protein nfu1)
- atp12 (F1-ATPase chaperone Atp12)

Genes annotated directly: is active in, ISS (10):
- coq11 (ubiquinone biosynthesis protein Coq11)
- cox1102 (rsm22-cox11 tandem protein cox1102)
- dgc1 (D-glutamate cyclase)
- fxn1 (frataxin)
- idh1 (isocitrate dehydrogenase (NAD(+)) Idh1)
- idh2 (isocitrate dehydrogenase (NAD(+)) Idh2)
- nth1 (DNA endonuclease III)
- put1 (proline dehydrogenase)
- rpo41 (RNA polymerase Rpo41)
- SPOM_SPAC4H3.09 (type II fatty acid synthase subunit)

Genes annotated directly: located in, IEA (8):
- kgd1 (alpha-ketoglutarate dehydrogenase)
- mge1 (GrpE domain-containing chaperone mge1)
- jac1 (DNAJ domain-containing protein Jac1)
- mas2 (putative MPP complex alpha subunit Mas2)
- ssc1 (chaperone Ssc1)
- met7 (folylpolyglutamate synthase Met7)
- isa2 (Fe-sulfur protein Isa2)
- isa1 (Fe-sulfur protein Isa1)

Genes annotated directly: is active in, ISO | located in, IEA (4):
sod2 guf1 etf2 dld2

Genes annotated directly: located in, ISS; IEA (5):
- etr1 (enoyl-acyl-carrier-protein reductase etr1)
- mrp10 (mitochondrial 37S ribosomal protein mS37)
- qcr1 (MPP complex beta subunit Qcr1)
- sdh6 (succinate dehydrogenase assembly factor 1)
- sdh7 (ACN9 family protein)

Genes annotated directly: is active in, ISS | located in, IEA (4):
icl1, mdh1, mss116, rpm2

Genes annotated directly: is active in, IBA | located in, IEA (9):
- aga1 (glutamate N-acetyltransferase)
- arg1 (acetylornithine aminotransferase)
- cit1 (citrate synthase Cit1)
- hsp10 (protein Hsp10)
- hsp78 (protein Hsp78)
- mam33 (Mam33 family protein)
- mzm1 (chaperone protein Mzm1)
- SPOM_SPBC15D4.11C (Mam33 family protein)
- trm5 (tRNA (guanine) methyltransferase Trm5)

Further genes annotated to more specific terms (97):
- SPOM_SPBC16A3.14 (mitochondrial ribosomal protein subunit S26)
- rsm23 (mitochondrial 37S ribosomal protein mS29)
- tam9 (mitochondrial 54S ribosomal protein bL31m)
- mrpl20 (mitochondrial 54S ribosomal protein mL58)
- mrps18 (mitochondrial 37S ribosomal protein uS11m Mrps18)
- cob1-I1
- mrp17 (mitochondrial 37S ribosomal protein bS6m)
- mrps16 (mitochondrial ribosomal protein subunit S16)
- rev1 (deoxycytidyl transferase Rev1)
- tim14 (TIM23 translocase complex subunit Tim14)
- tim44 (TIM23 translocase complex subunit Tim44)
- mrps8 (mitochondrial 37S ribosomal protein uS8m)
- sws2 (mitochondrial 37S ribosomal protein uS13m)
- fyv4 (mitochondrial 37S ribosomal protein mS41)
- mrpl6 (mitochondrial 54S ribosomal protein uL6m)
- mrp7 (mitochondrial 54S ribosomal protein bL27m)
- mrpl51 (mitochondrial 54S ribosomal protein mL43)
- mrps17 (mitochondrial 37S ribosomal protein uS17m)
- mrpl44 (mitochondrial 54S ribosomal protein mL53)
- mrpl35 (mitochondrial ribosomal protein subunit L35)
- mrps12 (mitochondrial 37S ribosomal protein uS12m)
- mrpl7 (mitochondrial 54S ribosomal protein uL5m)
- mrp4 (mitochondrial 37S ribosomal protein uS2m)
- mrps26 (protein Mrps26)
- mrpl9 (mitochondrial 54S ribosomal protein uL3m)
- pog1 (DNA polymerase)
- rtc6 (mitochondrial 54S ribosomal protein bL36m)
- dna2 (DNA replication endonuclease-helicase Dna2)
- mug178 (mitochondrial 37S ribosomal protein bS1m)
- rsm24 (mitochondrial 37S ribosomal protein mS35)
- mrp2 (mitochondrial 37S ribosomal protein uS14m)
- cox1-I1b (LAGLIDADG endonuclease domain-containing protein)
- rsm25 (mitochondrial 37S ribosomal protein mS23)
- rev7 (DNA polymerase zeta Rev7)
- rsm19 (mitochondrial 37S ribosomal protein uS19m)
- sls1 (translation factor Sls1)
- mrp20 (mitochondrial 54S ribosomal protein uL23m)
- aco2 (aconitase/ribosomal domain-containing protein)
- snr1 (mitochondrial 37S ribosomal protein mS47)
- ilv6 (acetolactate synthase regulatory subunit Ilv6)
- mrpl37 (mitochondrial 54S ribosomal protein mL54)
- mrpl31 (mitochondrial 54S ribosomal protein mL60)
- mrp21 (mitochondrial 37S ribosomal protein bS21m)
- mhr1 (mitochondrial 54S ribosomal protein mL67)
- new15 (mitochondrial 54S ribosomal protein bL35m)
- mrpl16 (mitochondrial 54S ribosomal protein uL16m)
- msh1 (mismatch repair ATPase msh1)
- rml2 (mitochondrial 54S ribosomal protein uL2m)
- mrpl19 (mitochondrial 54S ribosomal protein uL11m)
- mrpl22 (mitochondrial 54S ribosomal protein uL22m)
- pam17 (TIM23 translocase complex-associated motor subunit Pam17)
- rsm7 (mitochondrial 37S ribosomal protein uS7m)
- mrps9 (mitochondrial 37S ribosomal protein uS9m Mrps9)
- uve1 (endonuclease Uve1)
- mrp5 (mitochondrial 37S ribosomal protein uS5m)
- img1 (mitochondrial 54S ribosomal protein bL19m)
- mrpl25 (mitochondrial 54S ribosomal protein mL59)
- mrpl1 (mitochondrial 54S ribosomal protein uL1m)
- mrpl15 (mitochondrial 54S ribosomal protein mL57)
- mrp51 (mitochondrial 37S ribosomal protein bS1m)
- mrps28 (mitochondrial 37S ribosomal protein uS15m)
- mrpl12 (mitochondrial 54S ribosomal protein bL12m)
- mrpl33 (mitochondrial 54S ribosomal protein uL30m)
- mrpl10 (mitochondrial 54S ribosomal protein uL15m)
- kgd2 (dihydrolipoyllysine-residue succinyltransferase)
- cox24 (mitochondrial 37S ribosomal protein mS38)
- rsm27 (mitochondrial 37S ribosomal protein mS33)
- mrpl40 (mitochondrial 54S ribosomal protein uL24m)
- yml6 (mitochondrial 54S ribosomal protein uL4m)
- mrpl27 (mitochondrial ribosomal protein subunit L27)
- mrp49 (mitochondrial 54S ribosomal protein mL61)
- SPOM_SPBC3H7.04 (mitochondrial 37S ribosomal protein mS42)
- tim16 (TIM23 translocase complex subunit Tim16)
- mrpl3 (mitochondrial 54S ribosomal protein mL44)
- rev3 (DNA polymerase zeta catalytic subunit Rev3)
- bot1 (mitochondrial ribosomal protein subunit S45)
- cox1-I2b (LAGLIDADG endonuclease domain-containing protein)
- mrpl38 (mitochondrial 54S ribosomal protein uL14m Mrpl38)
- mrpl17 (mitochondrial 54S ribosomal protein mL46)
- mrpl8 (mitochondrial 54S ribosomal protein bL17m)
- rsm10 (mitochondrial 37S ribosomal protein uS10m)
- mrpl28 (mitochondrial 54S ribosomal protein mL40)
- var1 (mitochondrial ribosomal small subunit Var1)
- img2 (mitochondrial 54S ribosomal protein mL49)
- SPOM_SPCC777.17C (mitochondrial ribosomal protein subunit L9)
- mrpl23 (mitochondrial 54S ribosomal protein uL13m)
- mrp11 (mitochondrial 54S ribosomal protein uL10m)
- nam9 (mitochondrial 37S ribosomal protein uS4m)
- mrpl32 (mitochondrial 54S ribosomal protein bL32m)
- rsm18 (mitochondrial 37S ribosomal protein bS18m)
- mrpl24 (mitochondrial 54S ribosomal protein bL28m)
- rim1 (single-strand DNA-binding protein Rim1)
- mgm101 (DNA repair protein)
- mrpl39 (mitochondrial ribosomal protein subunit bL33m)
- mrpl4 (mitochondrial 54S ribosomal protein uL29m)
- mrpl50 (protein Mrpl50)
- mrx14 (mitochondrial 54S ribosomal protein bL34m)

Identifier: GO:0005759
Synonyms: mitochondrial lumen
Parent terms: is a intracellular organelle lumen; part of mitochondrion
Child terms with annotated genes: PAM complex, Tim23 associated import motor (6); gamma DNA polymerase complex (1); mitochondrial ribosome (79); mitochondrial processing peptidase complex (2); mitochondrial nucleoid (16)
